phosphotransferase activity, alcohol group as acceptor
Schizosaccharomyces pombe, Gene Ontology annotations

Catalysis of the transfer of a phosphorus-containing group from one compound (donor) to an alcohol group (acceptor).

Identifier: GO:0016773
Parent terms: is a transferase activity, transferring phosphorus-containing groups
Child terms with annotated genes: tRNA 2'-phosphotransferase activity (1); NAD+ kinase activity (4); adenylylsulfate kinase activity (1); choline kinase activity (1); dephospho-CoA kinase activity (2); ATP-dependent diacylglycerol kinase activity (2); dolichol kinase activity (1); ethanolamine kinase activity (1); galactokinase activity (1); glycerone kinase activity (2); hexokinase activity (2); homoserine kinase activity (1); hydroxyethylthiazole kinase activity (1); mevalonate kinase activity (1); pantothenate kinase activity (1); protein kinase activity (121); pyruvate kinase activity (1); ribokinase activity (1); shikimate kinase activity (1); D-xylulokinase activity (1); phosphofructokinase activity (5); pyridoxal kinase activity (2); sphingosine kinase activity (1); riboflavin kinase activity (1); hydroxymethylpyrimidine kinase activity (3); nucleoside kinase activity (3); NADH kinase activity (4); gluconokinase activity (1); pseudouridine kinase activity (1); ribosylnicotinamide kinase activity (1); triokinase activity (2); polynucleotide 5'-hydroxyl-kinase activity (5); inositol tetrakisphosphate kinase activity (2); inositol trisphosphate kinase activity (2); phosphatidylinositol kinase activity (6); nicotinate riboside kinase activity (1); inositol pentakisphosphate kinase activity (1); CTP-dependent diacylglycerol kinase activity (1)
Aspect: molecular function
Evidence codes: IEA electronic annotation; ISM sequence model

Genes annotated directly (4):
- eki1 (choline kinase): enables, IEA
- gal1 (galactokinase Gal1): enables, IEA
- SPOM_SPAC16C9.01C (carbohydrate kinase): enables, ISM
- SPOM_SPAC3H5.11 (NAD/NADH kinase): enables, IEA

Further genes annotated to more specific terms (174):
ado1, arg82, ark1, aro1, atg1, bub1, bud32, byr1, byr2, cab4, cab5, cdc2, cdc7, cdk11, cdk9, cdr1, cdr2, cds1, cek1, chk1, cka1, ckb1, cki1, cki2, cki3,
ckk2, cmk1, cmk2, coq8, csk1, dak1, dak2, dsk1, erg12, fab1, fin1, fmn1, fpb26, gad8, gcn2, grc3, gsk3, gsk31, hal4, hhp1, hhp2, hri1, hri2, hrk1, hsk1,
hxk1, hxk2, idn1, ipk1, ire1, its3, kcs1, kin1, ksg1, ksp1, lcb4, lkh1, lsb6, lsk1, mak1, mak2, mak3, mcs6, mde3, mek1, met14, mik1, mkh1, mph1, mpr1,
mug27, mug51, nak1, nnk1, nrk1, oca2, orb6, pat1, pck1, pck2, pdk1, pef1, pek1, pfk1, pik1, pik3, pit1, pka1, pkp1, plo1, pmk1, pnk1, pom1, pom2, pos5,
ppk1, ppk11, ppk13, ppk14, ppk15, ppk16, ppk18, ppk22, ppk24, ppk25, ppk27, ppk29, ppk3, ppk30, ppk31, ppk32, ppk33, ppk38, ppk6, ppk8, ppk9, prp4, prp40, psk1, ptk1,
ptp4, pyk1, rad3, rbk1, rio1, rio2, sck1, sck2, sec59, shk1, shk2, sid1, sid2, spk1, spo4, SPOM_SPAC11H11.03C, SPOM_SPAC144.17C, SPOM_SPAC1B1.02C, SPOM_SPAC222.13C, SPOM_SPAC22H10.05C, SPOM_SPAC6F6.11C, SPOM_SPAPB17E12.14C, SPOM_SPBC1861.05, SPOM_SPCC18.10, SPOM_SPCC18B5.05C,
SPOM_SPCC24B10.02C, srb10, srk1, ssp1, ssp2, stt4, sty1, tel1, thi20, thi201, thi4, thr1, tor1, tor2, tpt1, trl1, urk1, vps15, wee1, win1, wis1, wis4, xks1, yfh7
